Gene list: Overnutrition
Species: Homo sapiens
Database: Harmonizome dataset DisGeNET Gene-Phenotype Associations
Description: Updated outdated UMLS CUI. (Human Disease Ontology, DOID_654)
Link: https://www.disgenet.org/browser/0/1/0/C1257763
Set type: phenotype
Association: gene-phenotype associations curated from genetic association studies
Measurement: genetic association by data aggregation from genome-wide association and other genetic association studies

Genes (54):
- DCTN4 (dynactin subunit 4)
- SIRT1 (sirtuin 1)
- BCL10 (BCL10 immune signaling adaptor)
- ACHE (acetylcholinesterase (Yt blood group))
- NFKB1 (nuclear factor kappa B subunit 1)
- SYT1 (synaptotagmin 1)
- CD36 (CD36 molecule (CD36 blood group))
- POMC (proopiomelanocortin)
- LEP (leptin)
- BCL2 (BCL2 apoptosis regulator)
- RABGEF1 (RAB guanine nucleotide exchange factor 1)
- PRKAA2 (protein kinase AMP-activated catalytic subunit alpha 2)
- GIPR (gastric inhibitory polypeptide receptor)
- FGF1 (fibroblast growth factor 1)
- RAP1A (RAP1A, member of RAS oncogene family)
- GTF2H1 (general transcription factor IIH subunit 1)
- ECHS1 (enoyl-CoA hydratase, short chain 1)
- PPARA (peroxisome proliferator activated receptor alpha)
- PRKAB1 (protein kinase AMP-activated non-catalytic subunit beta 1)
- PRKAA1 (protein kinase AMP-activated catalytic subunit alpha 1)
- PDX1 (pancreatic and duodenal homeobox 1)
- IRS1 (insulin receptor substrate 1)
- NOS3 (nitric oxide synthase 3)
- WNK1 (WNK lysine deficient protein kinase 1)
- TERF2IP (TERF2 interacting protein)
- NLRP3 (NLR family pyrin domain containing 3)
- GORASP1 (golgi reassembly stacking protein 1)
- LHB (luteinizing hormone subunit beta)
- REN (renin)
- NR3C1 (nuclear receptor subfamily 3 group C member 1)
- GIP (gastric inhibitory polypeptide)
- FOXO1 (forkhead box O1)
- BLVRB (biliverdin reductase B)
- FTO (FTO alpha-ketoglutarate dependent dioxygenase)
- PPARGC1A (PPARG coactivator 1 alpha)
- FAT1 (FAT atypical cadherin 1)
- IGF1 (insulin like growth factor 1)
- GH1 (growth hormone 1)
- IKBKB (inhibitor of nuclear factor kappa B kinase subunit beta)
- INS (insulin)
- RELA (RELA proto-oncogene, NF-kB subunit)
- GHR (growth hormone receptor)
- NUP62 (nucleoporin 62)
- MCHR1 (melanin concentrating hormone receptor 1)
- KHDRBS1 (KH RNA binding domain containing, signal transduction associated 1)
- SREBF1 (sterol regulatory element binding transcription factor 1)
- APOC3 (apolipoprotein C3)
- TSPO (translocator protein)
- SQSTM1 (sequestosome 1)
- MOGAT1 (monoacylglycerol O-acyltransferase 1)
- RPS6KB1 (ribosomal protein S6 kinase B1)
- SIRT3 (sirtuin 3)
- LPL (lipoprotein lipase)
- GPAM (glycerol-3-phosphate acyltransferase, mitochondrial)
